protein C-terminal leucine carboxyl O-methyltransferase activity
Caenorhabditis elegans, Gene Ontology annotations

Catalysis of the reaction: S-adenosyl-L-methionine + [protein]-L-leucine = S-adenosyl-L-homocysteine + [protein]-L-leucine methyl ester. This modification occurs only at the oxygen atoms of the free alpha carboxyl group of a leucine residue at the C-terminus of the protein.

Identifier: GO:0018423
Synonyms: protein-leucine O-methyltransferase activity
Parent terms: is a protein C-terminal carboxyl O-methyltransferase activity; is a S-adenosylmethionine-dependent methyltransferase activity
Aspect: molecular function
Evidence codes: IBA biological aspect of ancestor; IEA electronic annotation; ISS sequence or structural similarity

Genes annotated directly (1):
- lcmt-1 (Leucine carboxyl methyltransferase 1): enables, IEA; ISS; IBA
